# MP_HAIR_FOLLICLE_DEGENERATION

Organism: Mus musculus
Source: MSigDB 2026.2.Mm, Mammalian Phenotype Ontology

a retrogressive impairment of function or destruction of the hair follicle

Members (10):
- Aars1 (alanyl-tRNA synthetase 1)
- Cers4 (ceramide synthase 4)
- Dsc1 (desmocollin 1)
- Dsg4 (desmoglein 4)
- Gk5 (glycerol kinase 5)
- Hr (Hr, lysine demethylase and nuclear receptor corepressor)
- Krt17 (keratin 17)
- Mpzl3 (myelin protein zero-like 3)
- Pfkl (phosphofructokinase, liver, B-type)
- Slc30a4 (solute carrier family 30 (zinc transporter), member 4)

Exact source: MP:0003413
